Organism: Homo sapiens
Source: Harmonizome dataset HMDB Metabolites of Enzymes
Set type: metabolite
Association: protein-metabolite associations by manual literature curation
Measurement: association by literature curation

Genes (34):
CPT1A, APOE, MGLL, PLB1, CES1, MOGAT3, PNPLA3, APOA1, LIPG, APOB, PNLIP, CPT2, LIPF, DGAT2, SLC27A1, LIPE, PNPLA4, MOGAT2, P4HB, CD36, CETP, PNLIPRP1, APOA4, MOGAT1, LIPC,
APOA5, LIPA, APOC3, PNLIPRP2, MTTP, LPL, DGAT1, CPT1B, CEL

Gene set: TG(22:1(13Z)/22:6(4Z,7Z,10Z,13Z,16Z,19Z)/22:5(4Z,7Z,10Z,13Z,16Z))
Link: http://www.hmdb.ca/metabolites/HMDB51893
